pyrimidine ribonucleoside monophosphate metabolic process
Macaca mulatta, Gene Ontology annotations

The chemical reactions and pathways involving pyrimidine ribonucleoside monophosphate, a compound consisting of a pyrimidine base linked to a ribose sugar esterified with phosphate on the sugar.

Identifier: GO:0009173
Synonyms: pyrimidine ribonucleoside monophosphate metabolism
Parent terms: is a pyrimidine nucleoside monophosphate metabolic process
Child terms with annotated genes: pyrimidine ribonucleoside monophosphate biosynthetic process (9); pyrimidine ribonucleoside monophosphate catabolic process (8); CMP metabolic process (9); TMP metabolic process (3); UMP metabolic process (15)
Aspect: biological process
Evidence codes: IEA electronic annotation

Genes annotated directly (1):
- CDA (cytidine deaminase): involved in, IEA

Further genes annotated to more specific terms (14):
- CAD (carbamoyl-phosphate synthetase 2, aspartate transcarbamylase, and dihydroorotase)
- DHODH (dihydroorotate dehydrogenase (quinone))
- DPYD (dihydropyrimidine dehydrogenase)
- DPYS (dihydropyrimidinase)
- HP (haptoglobin)
- NT5C (5', 3'-nucleotidase, cytosolic)
- NT5M (5',3'-nucleotidase, mitochondrial)
- UCK1 (uridine-cytidine kinase 1)
- UCK2 (uridine-cytidine kinase 2)
- UCKL1 (uridine-cytidine kinase 1 like 1)
- UMPS (uridine monophosphate synthetase)
- UPB1 (beta-ureidopropionase 1)
- UPP1 (uridine phosphorylase 1)
- UPP2 (uridine phosphorylase 2)
